# CUGGGGA

Organism: Homo sapiens
Source: miEAA, miRBase Seed family mature

microRNAs (3):
- hsa-miR-4700-5p
- hsa-miR-4667-5p
- hsa-miR-8089
